Transcription factor: ZNF83 (zinc finger protein 83)
Species: Homo sapiens
Database: ChEA3 tissue library, breast
Content: genes co-expressed with the factor in samples of this tissue

Co-expressed genes (300):
TTLL3, AHSA2P, GOLGA2P5, GABBR1, NAIP, AMY2B, HEMK1, TRAF5, CFAP44, RBM6, N4BP2L2, GOLGA8A, ZMAT1, PILRB, GOLGA8N, ZNF528, ZNF266, PARP6, ZNF160, ZNF875, AGAP6, ZNF814, NPIPB4, NPIPA1, STK36,
GTF2IRD2B, ZNF514, RABL2A, ZNF37BP, CSAD, KHDC4, IKBKB, RSRP1, GABPB2, UVSSA, NPHP3, ELMOD3, AGAP4, ZNF862, EP400P1, MLPH, ZNF785, GSTM2, PCGF3, ECHDC2, ENOSF1, MDM4, TIA1, CCNL2, DMTF1,
GTF2IRD2, CCDC57, MPV17L, HERC2P9, RP11-568K15.1, RBM5, CH17-5A7.1, SLC25A16, GTF2IP20, CLK2, CLEC2D, ZNF767P, ZNF280D, CFLAR, NPIPB5, DIP2A, LRRC37A2, ZNF264, POLR2J3, TTC6, SZT2, ZNF506, CCDC40, ZNF117, TSPOAP1,
DCAF8, RP4-800G7.2, HLA-DQA1, RCOR3, ANKRD10, GOLGA8J, RP11-124L9.2, TMEM198B, NKTR, CCDC191, TRMT9B, AMT, ZNF841, TCTN1, PHF11, RGL2, KANSL3, TARBP1, TRIM66, ZNF587, KLHL3, ODF2L, AP000347.2, TRIM52, POLI,
ZNF154, MSH5, ZNF562, ZNF276, NPIPB3, ATP6AP1L, ZNF662, POGZ, CCDC125, CLK1, LRIG2, ZNF337, NEIL1, ZFP14, ZNF251, WDR27, CDRT4, L3MBTL1, ZNF558, RP11-231C14.4, POLR1HASP, COQ4, CDK5RAP3, SPEF2, DDX17,
ZNF692, C1QTNF6, ZNF606, ARSG, CPT1B, NPIPB15, BMS1P1, SLFN13, GIGYF1, WASH6P, FAM156B, TRPM4, ANKZF1, SEC31B, RDH13, SLC35E2B, P2RX4, NBPF15, ATXN3, ZNF439, GK5, SLC35E3, IFT172, ASB3, ZNF43,
ARHGAP8, FAM231D, RPAP2, DRC3, ZNF789, ZNF793, TRIM22, ZNF700, EFHC1, NOPCHAP1, DNASE1, ZNF611, ALPK1, DNAH1, REL, ZNF713, AGAP5, ZNF493, NIBAN3, XAF1, LENG8, TAPT1, INTU, PLEKHM1P1, MRI1,
BLOC1S6, WASH5P, INTS3, ZNF440, ACOT11, MIPOL1, SLFN12L, SCAND2P, PLXDC1, ZNF621, ZNF397, PNISR, SCART1, JMJD7-PLA2G4B, SPDYE16, WSB1, AP1G2, MAPKAPK5, SULT1B1, GGA1, CCDC159, FAM241A, ZNF445, FTO, MORC4,
MTRFR, KPNA5, RILPL1, EZH1, TMEM63A, ARHGEF38, CROCCP3, ABCA9, AGO3, DNHD1, ZNF383, ANGEL2, PARP15, ATP9B, CYB5R5, YIPF4, ALG13, TTC14, CFAP69, TNRC6A, ZNF844, WDPCP, CYP3A5, THBS3, ZNF577,
RP11-1212A22.4, ZNF471, RASEF, PLCXD1, SRSF11, NCBP3, C2orf92, ASTN2, HDAC6, ACSF3, AVIL, FRK, WTIP, RP11-291L22.9, TMEM212, MTMR9LP, CCDC14, AGAP9, CHST12, RPS6KA5, ZSCAN30, FBXO44, ATP8A2P1, CCDC30, CA5A,
ANKRD36BP2, NFATC2IP, SFI1, ZNF605, GSTO2, CARD14, WASH2P, EVL, GATAD1, DTX3, KLRD1, TRIM73, MLLT6, ZKSCAN1, IKZF3, CERS5, ORC4, PLA2G4B, ZNF667, MATCAP1, STAT2, CFAP91, ZNF26, C5AR2, MBD6,
AKAP17A, LY6G5B, ZNF8, RHOH, APBB3, LDLRAD4, ZNF417, FAM193B, ABHD18, SLC4A5, OGA, PSD4, TMEM80, PCED1A, ZNF891, HERC2P2, ZNF419, TRPV1, AFMID, STARD9, WDR31, CHFR, CSPG4P12, RP11-504P24.3, CLK3
